# Charcot-Marie-Tooth disease axonal type 2P

Organism: Homo sapiens
Source: Rat Genome Database disease ontology annotations
Evidence codes: IAGP association of genotype and phenotype; ISS sequence or structural similarity

A Charcot-Marie-Tooth disease type 2 that has material basis in homozygous or heterozygous mutation in the LRSAM1 gene on chromosome 9q33.

Genes annotated directly (1):
- LRSAM1 (leucine rich repeat and sterile alpha motif containing 1): IAGP from ClinVar; IAGP from OMIM; IAGP from ClinVar PMID:16199547; 12 more

Identifier: DOID:0110169
Synonyms: Charcot-Marie-Tooth disease, type 2G; Charcot-Marie-Tooth disease, type 2P; Charcot-Marie-Tooth neuropathy, type 2G; Charcot-Marie-Tooth neuropathy, type 2P; CMT 2G; CMT2G
Parent terms: is a Charcot-Marie-Tooth disease type 2; is a autosomal dominant disease; is a autosomal recessive disease
